# phosphatidylinositol biosynthetic process

Organism: Gallus gallus
Source: Gene Ontology annotations
Aspect: biological process
Evidence codes: IBA biological aspect of ancestor; IEA electronic annotation; ISS sequence or structural similarity

The chemical reactions and pathways resulting in the formation of phosphatidylinositol, any glycophospholipid in which the sn-glycerol 3-phosphate residue is esterified to the 1-hydroxyl group of 1D-myo-inositol.

Genes annotated directly (2):
- CDS1 (CDP-diacylglycerol synthase 1): involved in, ISS; IEA
- VAC14 (Vac14, PIKFYVE complex component): involved in, IEA; IBA

Genes annotated directly: involved in, IEA (4):
- DGKE (diacylglycerol kinase epsilon)
- MTMR3 (myotubularin related protein 3)
- MTMR4 (myotubularin related protein 4)
- PI4K2A (phosphatidylinositol 4-kinase type 2 alpha)

Identifier: GO:0006661
Synonyms: phosphatidylinositol anabolism; phosphatidylinositol biosynthesis; phosphatidylinositol formation; phosphatidylinositol synthesis; phosphoinositide biosynthesis; phosphoinositide biosynthetic process
Parent terms: is a glycerophospholipid biosynthetic process; is a phosphatidylinositol metabolic process
